# negative regulation of toll-like receptor 3 signaling pathway

Organism: Macaca mulatta
Source: Gene Ontology annotations
Aspect: biological process
Evidence codes: IEA electronic annotation

Any process that stops, prevents, or reduces the frequency, rate, or extent of toll-like receptor 3 signaling pathway.

Genes annotated directly (3):
- F2RL1 (F2R like trypsin receptor 1): involved in, IEA
- RNF170 (ring finger protein 170): involved in, IEA
- TNFAIP3 (TNF alpha induced protein 3): involved in, IEA

Identifier: GO:0034140
Synonyms: negative regulation of TLR3 signaling pathway; negative regulation of toll-like receptor 3 signalling pathway
Parent terms: is a regulation of toll-like receptor 3 signaling pathway; is a negative regulation of cytoplasmic pattern recognition receptor signaling pathway
Regulates: negatively regulates toll-like receptor 3 signaling pathway
